Transcription factor: NKRF (NFKB repressing factor)
Species: Homo sapiens
Database: ChEA3 tissue library, pancreas
Content: genes co-expressed with the factor in samples of this tissue

Co-expressed genes (300):
AIFM1, LRRC40, ZMYM1, CCT4, PRMT3, IPO11, NOC3L, IMMT, NDC1, RPA1, NPM1, ORC3, INTS13, PHF6, WDR75, PPAT, RAD54B, CDC23, GPSM2, CSTF2, SERBP1, CYB5B, GLO1, ERCC6L, WDCP,
NEDD1, TTK, IPO7, OLA1, NOL11, TAF5, UTP14A, VPS26A, DUXAP8, PAICS, MSH2, RMI1, USP39, C5orf22, ZNF280C, HSPA4, VDAC1, LYPLA1, ANP32E, PARPBP, LRPPRC, JADE3, ELOVL5, GTF3C3, TOPBP1,
DEPDC1, CUL4B, HSPD1, NOLC1, NCBP2, ZNF449, HAT1, BUB1, NUP155, GEMIN5, PDHX, DKKL1, RUMY4, CPSF3, NUDCD1, VTA1, G2E3, SYNCRIP, XPO1, ERI2, ZFP69B, CSE1L, FBXO45, ECT2, SPACDR,
HMMR, DTL, ZFP69, RTTN, TCP1, DHX33, SMS, FBXO5, BZW2, DLGAP5, IARS2, USP10, OTUD6B, CKAP5, UBA2, LIN9, PLK4, RNF182, DLAT, CEP57L1, YWHAQ, TSR1, IL13RA1, GMPS, SCML2,
SLC25A43, EPOP, DLX4, NEMP1, FIGNL1, DSCC1, MND1, ERRFI1, ZNF887P, MCTS2, TBCE, HEATR1, ERLIN1, RUMY2, CENPI, TAF4B, SPDL1, ANLN, PCOLCE2, NXT2, RPF2, CENPH, NAA15, MTFR1, CCNA2,
RUMY1, SLC5A3, BUB1B, NLN, SLC25A1P5, DDX50, MYC, DKC1, AMMECR1, ATIC, KLHL4, HASPIN, KPNA2, MELK, MARS2, UPK1A, FXR1, ZWILCH, CCZ1, NCAPG, MRPL30, C4orf46, RPL39, RIOK1, DLX1,
ULBP3, MREG, MAD2L1, MAP3K7, MCM6, CDC7, SLC25A5, USP14, SLC4A7, LAS1L, SGO2, C1QL4, SLC7A5P1, NUSAP1, YBX1, HMGN4, GTF2E1, CCT8, ZNF30, ZNF670, KIF11, RFC3, MRPS27, NCAPD3, CAPZA1,
DNA2, SRPK1, PMS1, PRTN3, POLR1B, DBF4, PRIM1, MYPN, SLC35F2, CDCA7, CCT3, FARSB, RAD18, POLR3G, WDR36, SF3A3, UTP15, NUF2, CKAP2, SMNDC1, WDHD1, PRPS1, TMEM81, C5orf34, MRPS6,
KIF20B, NEK2, LTV1, ZNF354A, USP28, UCHL5, KIF2C, SHCBP1, PHKA1, MCMBP, NUP160, TRIP13, UTP18, TMEM123, LANCL1, CSNK2A1, TFAM, CDK1, NOL10, ARHGAP11A, MTRR, ABCE1, NDC80, ZNF569, ARHGAP19,
PDE10A, ORC1, CIP2A, IPO8, TWNK, CCT2, CBX3, RHOT1, AASDHPPT, GARS1, KIF23, RP11-761N21.2, C18orf54, AL022067.1, SLC38A2, KNL1, ALG10, CDCA2, DCLRE1B, CCT6A, RPE, RYK, RINT1, FSD1, MRPL37,
AIRIM, DHFR, CSPG5, CDC25A, HOXB8, GBX2, KPNB1, USP1, DESI2, ETF1, RGS20, NUCLEOLIN, HDAC8, KPNA4, HJURP, ZW10, MBTPS2, SBK3, RRAS2, GID4, PREP, HNRNPA2B1, MOSPD1, GFM2, MTIF2,
ETV5, MBLAC2, POLR1E, DNM1L, RHEBL1, FAM86JP, RUVBL1, MTHFD2, DDIAS, RNGTT, KIF14, DEPDC7, NIPSNAP2, CBL, FAM81A, TMPO, WDR3, CD109, ATL2, CNOT6, AC093724.2, RAD54L, TNNT1, CCT5, THOC3
